Transcription factor: FOXK2 (forkhead box K2)
Species: Homo sapiens
Database: ChEA3 tissue library, liver
Content: genes co-expressed with the factor in samples of this tissue

Co-expressed genes (300):
PELP1 FBXL19 RPTOR RABL6 TRIM28 SPINDOC GCN1 PRRC2A EIF3B SENP3 NACC1 PTBP1 SMPD4 HMGXB3 ARFGAP1 EHMT2 QSOX2 SOX12 MYBBP1A PABPC4 KHSRP TPD52L2 DHX37 ALYREF RCC2
TMEM201 SNRNP200 ZNF629 MTA1 ZMYND19 RBM15B U2AF2 TCOF1 CCDC86 STIP1 RCC1 CIZ1 NONO EFTUD2 NUCLEOLIN LRRC59 ATXN2L MNX1 GALR2 NOP2 ZBTB12 KIF7 SETD1A ACIN1 SAP130
NUP188 ABCF1 RRP1B CAD LARP1 CEP131 VARS1 BAG6 PSMD3 ISL2 YTHDF1 MAZ GATAD2A DNAJC5 LMNB2 KCTD2 HCFC1 SMARCA4 CBX2 POLR3A CHD8 TAF4 CYCSP6 IPO4 GTF3C1
PPM1G PYCR1 ARHGAP39 ATAD3A PRPF6 CTDNEP1 TEAD4 RECQL4 TBC1D10B RRP1 TWNK PRPF8 NOMO1 NELFB SBF1 ATAD3B KPNB1 ILF3 BEND3 HSP90AB1 ATXN7L3 NOB1 CTC-281F24.5 PRMT2IP PSMC3IP
PLCB3 POLR1A CDK16 FTSJ3 GRIN2D ADO PDCD11 YBX1 GTF3C2 RAVER1 DDN KLC2 ZC3H18 EDC4 SMYD5 SART3 NOC2L PLCG1 RAD54L RRP12 TOMM40 CARM1 DAZAP1 EPOP DDX23
NPLOC4 PPP1R9B SCAF1 LSM14B CCDC137 PRMT5 PRRC2B CCT7 ZNF142 AXIN1 GOLGA2P10 NDOR1 SF3B2 DHX30 ZNF777 CSNK1G2 SMIM45 LRP8 MICALL1 SEPTIN9 RAB35 GNAS LZTS2 DDX54 FOXM1
PWP2 EIF4G1 DYNC1H1 MDC1 PRPF19 CSNK1D CCAR2 HNRNPA0 HROB CTB-50L17.10 NEURL4 AIFM3 FGD1 PPRC1 GOLGA2P7 MRGBP MYO19 DLX1 RHOBTB2 CHST10 SOCS7 PIK3R2 QRICH1 XPO5 ATP2A1
IGF2BP1 USP5 HNRNPUL1 MYBL2 NT5DC2 RANBP3 NME2 SAPCD2 HOXA3 PHF19 HNRNPAB ZSWIM9 EMC1 BAHD1 DDB1 NLGN3 ABL1 CCT4 MCM3 SF3A1 ACLY YKT6 SSRP1 TSSK5P CAMSAP1
LONP1 HNRNPU DHX38 TCF20 CSNK2A1 MTHFD1L PKN3 CERS1 UPF1 GTF2IRD1 DHX33 FBXO41 TULP3 GOLGA3 MED24 ZSCAN20 SLC4A2 FAM27E3 RP11-250H24.2 DHX57 LLGL1 BRPF1 GMEB2 HNRNPM IRAK1
UHRF1 CDT1 MAFG DIDO1 NCOR2 FAM168B REXO4 NOL6 MTA2 COLGALT1 DCTN5 SNAPC4 CBX1 SOCS5P4 SH3GL1 INCENP RP11-12A20.4 NCKAP5L NOMO2 DHX8 DNAAF5 ESS2 AGAP1 ZNF282 ADGRL1
TATDN2 AMMECR1L TRAIP SAFB DVL2 CDC6 PFAS PDXK PKN1 KHDRBS1 STK32C MAP2K2 GDF1 AP3D1 RP13-685P2.7 PTPN23 TMEM250 EIF3C MORC2 CDK5R2 DLG5 MICB GTF3C5 NPM3 AL034550.1
ATP13A1 GBX2 ADRM1 PLEKHM2 PPP6R1 UBA1 KPNA6 KDM1A POLR2A ABCF2 NPHP4 PRDM12 CELSR3 CCT3 FANCG CABIN1 ARHGDIA SLC3A2 FLII PRDM4 AMBRA1 SMARCC1 GPATCH3 JRK DCTN1
